Organism: Homo sapiens
Source: Harmonizome dataset ENCODE Transcription Factor Binding Site Profiles (part 4 of 4)
Set type: transcription factor binding site profile
Association: gene-transcription factor binding site profile associations by binding of transcription factor near transcription start site of gene in cell line
Measurement: transcription factor DNA-binding by ChIP-seq

Genes, continued:
SEMA3F SEMA4B SEMA4C SEMA5A SEMA6A SEMA6C SENP1 SENP2 SENP3 SENP3-EIF4A1 SENP5 SENP6 SENP7 SEPHS1 SEPHS2 SEPSECS SEPT5-GP1BB SEPTIN10 SEPTIN11 SEPTIN2 SEPTIN6 SEPTIN7 SEPTIN7P2 SEPTIN7P9 SERAC1
SERBP1 SERF1A SERF1B SERF2 SERF2-C15ORF63 SERGEF SERINC1 SERINC3 SERINC4 SERINC5 SERP1 SERPINB6 SERPINB8 SERPINE1 SERPINE2 SERPINF1 SERPINH1 SERPINI1 SERTAD1 SERTAD2 SERTAD3 SERTAD4 SERTAD4-AS1 SESN1 SESN2
SESN3 SESTD1 SETBP1 SETD1A SETD1B SETD2 SETD3 SETD4 SETD5 SETD6 SETD7 SETD9 SETDB1 SETDB2 SETMAR SETX SEZ6 SEZ6L2 SF1 SF3A1 SF3A2 SF3A3 SF3B1 SF3B2 SF3B3
SF3B4 SF3B5 SF3B6 SFI1 SFPQ SFR1 SFRP1 SFSWAP SFT2D1 SFT2D2 SFT2D3 SFXN2 SFXN3 SFXN4 SFXN5 SGCB SGCE SGF29 SGIP1 SGK3 SGMS1 SGO1 SGO2 SGPL1 SGPP1
SGSH SGSM2 SGSM3 SGTA SGTB SH2B1 SH2B2 SH2B3 SH2D5 SH2D6 SH2D7 SH3BGR SH3BGRL SH3BGRL2 SH3BGRL3 SH3BP2 SH3BP4 SH3BP5L SH3GL1 SH3GLB1 SH3GLB2 SH3PXD2A SH3PXD2B SH3RF1 SH3RF3
SH3TC1 SH3TC2 SH3YL1 SHARPIN SHB SHBG SHC1 SHC3 SHC4 SHCBP1 SHF SHISA4 SHLD1 SHLD2 SHMT1 SHMT2 SHOC2 SHOX2 SHPK SHPRH SHQ1 SHROOM1 SHTN1 SIAH1 SIAH2
SIDT2 SIGMAR1 SIK2 SIK3 SIKE1 SIL1 SIN3A SIN3B SINHCAF SIPA1 SIPA1L3 SIRAL1 SIRAL2 SIRPA SIRT1 SIRT2 SIRT3 SIRT4 SIRT5 SIRT6 SIRT7 SIVA1 SIX1 SIX2 SIX4
SIX5 SKA1 SKA2 SKA3 SKAP2 SKI SKIC3 SKIC8 SKIDA1 SKIL SKP1 SKP2 SLAIN2 SLBP SLC10A3 SLC10A7 SLC11A2 SLC12A2 SLC12A4 SLC12A6 SLC12A9 SLC15A4 SLC16A1 SLC16A13 SLC16A3
SLC16A9 SLC17A5 SLC17A7 SLC19A1 SLC19A2 SLC1A4 SLC1A5 SLC20A1 SLC20A2 SLC22A17 SLC22A4 SLC23A3 SLC25A1 SLC25A10 SLC25A11 SLC25A12 SLC25A13 SLC25A14 SLC25A15 SLC25A16 SLC25A17 SLC25A19 SLC25A20 SLC25A22 SLC25A23
SLC25A24 SLC25A25 SLC25A28 SLC25A29 SLC25A3 SLC25A30 SLC25A32 SLC25A33 SLC25A35 SLC25A36 SLC25A37 SLC25A38 SLC25A39 SLC25A4 SLC25A40 SLC25A42 SLC25A44 SLC25A45 SLC25A46 SLC25A5 SLC25A5-AS1 SLC25A51 SLC25A6 SLC26A11 SLC26A2
SLC26A6 SLC27A1 SLC27A3 SLC27A4 SLC29A2 SLC29A3 SLC2A1 SLC2A10 SLC2A2 SLC2A3 SLC2A4 SLC2A4RG SLC2A8 SLC30A1 SLC30A5 SLC30A6 SLC30A7 SLC30A9 SLC31A1 SLC31A2 SLC33A1 SLC33A2 SLC35A1 SLC35A2 SLC35A3
SLC35A4 SLC35A5 SLC35B1 SLC35B2 SLC35B3 SLC35B4 SLC35C1 SLC35D1 SLC35D2 SLC35D4 SLC35E1 SLC35E2A SLC35E2B SLC35E3 SLC35E4 SLC35F2 SLC35F5 SLC35F6 SLC35G1 SLC35G2 SLC35G6 SLC35H1 SLC36A1 SLC36A4 SLC37A2
SLC37A3 SLC37A4 SLC38A1 SLC38A10 SLC38A12 SLC38A2 SLC38A4 SLC38A6 SLC38A7 SLC38A9 SLC39A1 SLC39A10 SLC39A11 SLC39A13 SLC39A14 SLC39A3 SLC39A6 SLC39A8 SLC39A9 SLC3A2 SLC41A1 SLC43A1 SLC43A2 SLC44A1 SLC44A2
SLC45A3 SLC46A1 SLC46A3 SLC49A3 SLC49A4 SLC4A11 SLC4A1AP SLC4A2 SLC4A8 SLC50A1 SLC52A2 SLC5A3 SLC5A6 SLC60A2 SLC61A1 SLC66A1 SLC66A2 SLC66A3 SLC67A1-AS SLC6A15 SLC6A6 SLC6A9 SLC71A1 SLC71A2 SLC71A3P
SLC75A1 SLC7A1 SLC7A11 SLC7A5 SLC7A5P1 SLC7A5P2 SLC7A6 SLC7A6OS SLC8A2 SLC8B1 SLC9A1 SLC9A5 SLC9A8 SLC9B1 SLC9B2 SLC9D1 SLCO5A1 SLEAR SLF1 SLF2 SLFN12 SLFN5 SLIRP SLIRP-OT1 SLIT2
SLIT3 SLITRK5 SLITRK6 SLK SLMAP SLTM SLU7 SLX1A SLX1A-SULT1A3 SLX1B SLX1B-SULT1A4 SLX4 SLX4IP SLX9 SMA4 SMAD1 SMAD2 SMAD3 SMAD4 SMAD5 SMAD5-AS1 SMAD6 SMAD7 SMAD9 SMAGP
SMAP1 SMAP2 SMARCA2 SMARCA4 SMARCA5 SMARCAD1 SMARCAL1 SMARCB1 SMARCC1 SMARCC2 SMARCD1 SMARCD2 SMARCD3 SMC1A SMC2 SMC3 SMC4 SMC5 SMC6 SMCHD1 SMCO4 SMCR8 SMDT1 SMG1 SMG5
SMG6 SMG7 SMG7-AS1 SMG8 SMG9 SMIM12 SMIM13 SMIM14 SMIM15 SMIM19 SMIM20 SMIM26 SMIM29 SMIM3 SMIM5 SMIM7 SMIM8 SMN1 SMN2 SMNDC1 SMO SMOX SMPD1 SMPD2 SMPD3
SMPD4 SMS SMTN SMU1 SMUG1 SMURF1 SMURF2 SMYD2 SMYD3 SMYD4 SMYD5 SNAI1 SNAI2 SNAP23 SNAP25 SNAP29 SNAP47 SNAPC1 SNAPC2 SNAPC3 SNAPC4 SNAPC5 SNAPIN SNAR-A1 SNAR-A10
SNAR-A11 SNAR-A12 SNAR-A13 SNAR-A14 SNAR-A2 SNAR-A3 SNAR-A4 SNAR-A5 SNAR-A6 SNAR-A7 SNAR-A8 SNAR-A9 SNAR-C1 SNAR-C2 SNAR-C3 SNAR-C4 SNAR-C5 SNAR-D SNAR-E SND1 SNF8 SNHG1 SNHG10 SNHG11 SNHG12
SNHG15 SNHG20 SNHG29 SNHG3 SNHG32 SNHG4 SNHG5 SNHG6 SNHG7 SNHG8 SNHG9 SNIP1 SNORA10 SNORA13 SNORA14B SNORA16A SNORA17A SNORA17B SNORA21 SNORA24 SNORA25 SNORA26 SNORA32 SNORA33 SNORA37
SNORA3A SNORA3B SNORA44 SNORA48 SNORA50C SNORA57 SNORA6 SNORA61 SNORA64 SNORA67 SNORA68 SNORA70 SNORA71D SNORA71E SNORA78 SNORA7A SNORA80B SNORA84 SNORA9 SNORD100 SNORD101 SNORD103C SNORD104 SNORD105 SNORD110
SNORD12 SNORD126 SNORD12B SNORD12C SNORD139 SNORD15A SNORD16 SNORD18A SNORD18B SNORD1A SNORD1B SNORD1C SNORD2 SNORD22 SNORD24 SNORD25 SNORD26 SNORD27 SNORD28 SNORD29 SNORD30 SNORD31 SNORD32A SNORD35A SNORD35B
SNORD36A SNORD36B SNORD36C SNORD37 SNORD42B SNORD43 SNORD45A SNORD45C SNORD46 SNORD48 SNORD49A SNORD49B SNORD50A SNORD50B SNORD52 SNORD54 SNORD55 SNORD57 SNORD58A SNORD58B SNORD59A SNORD60 SNORD61 SNORD65 SNORD68
SNORD73A SNORD74 SNORD75 SNORD76 SNORD77 SNORD81 SNORD83A SNORD95 SNORD96A SNORD99 SNPH SNRK SNRNP200 SNRNP25 SNRNP27 SNRNP35 SNRNP40 SNRNP48 SNRNP70 SNRPA SNRPA1 SNRPB SNRPB2 SNRPC SNRPD1
SNRPD2 SNRPD3 SNRPE SNRPF SNRPG SNTA1 SNTB2 SNU13 SNUPN SNW1 SNX1 SNX11 SNX13 SNX14 SNX15 SNX16 SNX17 SNX18 SNX19 SNX2 SNX21 SNX22 SNX24 SNX25 SNX27
SNX29 SNX3 SNX30 SNX32 SNX33 SNX4 SNX5 SNX6 SNX7 SNX8 SNX9 SOAT1 SOCS1 SOCS2 SOCS3 SOCS4 SOCS5 SOCS7 SOD1 SOD2 SON SORBS1 SORL1 SOS1 SOS2
SOST SOWAHC SOX11 SOX12 SOX13 SOX15 SOX2 SOX4 SOX9 SP1 SP100 SP110 SP140L SP2 SP3 SP4 SPA17 SPACA5 SPACA9 SPACDR SPAG1 SPAG16 SPAG4 SPAG5 SPAG5-AS1
SPAG7 SPAG8 SPAG9 SPARC SPART-AS1 SPAST SPATA12 SPATA17 SPATA2 SPATA20 SPATA24 SPATA2L SPATA33 SPATA4 SPATA6 SPATA6L SPATA7 SPATC1L SPATS2 SPATS2L SPC24 SPC25 SPCS1 SPCS2 SPCS3
SPDL1 SPECC1 SPECC1L SPEF1 SPEF2 SPEN SPEN-AS1 SPG11 SPG21 SPG7 SPHK1 SPHK2 SPICE1 SPIDR SPIN1 SPIN2B SPIN4 SPINDOC SPIRE1 SPIRE2 SPMIP3 SPMIP4 SPNS1 SPOP SPOPL
SPOUT1 SPPL2A SPPL2B SPPL3 SPR SPRED1 SPRED2 SPRED3 SPRING1 SPRTN SPRY1 SPRY2 SPRY4 SPRYD3 SPRYD4 SPRYD7 SPSB1 SPSB2 SPSB3 SPTAN1 SPTBN1 SPTBN2 SPTBN4 SPTLC1 SPTLC2
SPTSSA SPTY2D1 SQLE SQSTM1 SRA1 SRBD1 SRC SRCAP SRD5A1 SRD5A3 SREBF1 SREBF2 SREK1 SREK1IP1 SRF SRFBP1 SRGAP1 SRGAP2B SRM SRP14 SRP19 SRP54 SRP68 SRP72 SRP9
SRPK1 SRPK2 SRPRA SRPX SRR SRRD SRRM1 SRRM2 SRRM3 SRRT SRSF1 SRSF10 SRSF11 SRSF2 SRSF3 SRSF4 SRSF5 SRSF6 SRSF7 SRSF8 SRSF9 SRXN1 SS18 SS18L1 SS18L2
SSB SSBP1 SSBP2 SSBP3 SSBP4 SSC5D SSH1 SSH2 SSH3 SSNA1 SSPN SSR1 SSR2 SSR3 SSR4 SSR4P1 SSRP1 SST SSU72 SSX2IP ST13 ST20 ST20-AS1 ST20-MTHFS ST3GAL1
ST3GAL2 ST3GAL3 ST3GAL4 ST3GAL5 ST3GAL6 ST6GAL1 ST6GALNAC3 ST6GALNAC5 ST6GALNAC6 ST7 ST7-AS1 ST7-OT4 ST7L ST8SIA3 STAC STAG1 STAG2 STAG3 STAG3L1 STAG3L2 STAG3L3 STAG3L4 STAM STAM2 STAMBP
STAMBPL1 STARD10 STARD3 STARD3NL STARD4 STARD7 STARD9 STAT1 STAT2 STAT3 STAT5B STAT6 STAU1 STAU2 STBD1 STEAP1 STEAP1B STEAP2 STEAP3 STEEP1 STIL STIM1 STIM2 STIMATE STIMATE-MUSTN1
STING1 STIP1 STK10 STK11 STK11IP STK16 STK17A STK17B STK24 STK25 STK3 STK32C STK33 STK35 STK36 STK38 STK38L STK39 STK4 STK40 STKLD1 STMN1 STMN3 STMP1 STN1
STOM STOML1 STOML2 STON1 STON1-GTF2A1L STPG1 STPG2 STRA13 STRADA STRADB STRAP STRIP1 STRIP2 STRN STRN3 STRN4 STT3A STT3B STUB1 STX10 STX12 STX16 STX16-NPEPL1 STX18 STX1A
STX2 STX3 STX4 STX5 STX6 STX7 STX8 STXBP1 STXBP3 STXBP4 STXBP5 STXBP5L STYX STYXL1 SUB1 SUCLA2 SUCLG1 SUCLG2 SUCO SUDS3 SUFU SUGCT SUGP1 SUGP2 SUGT1
SUGT1P1 SUGT1P3 SUMF1 SUMF2 SUMO1 SUMO2 SUMO3 SUN1 SUN2 SUOX SUPT16H SUPT20H SUPT3H SUPT4H1 SUPT5H SUPT6H SUPT7L SUPV3L1 SURF1 SURF2 SURF4 SURF6 SUSD6 SUV39H1 SUV39H2
SUZ12 SUZ12P1 SV2A SVBP SVEP1 SVIL SVIP SVOP SWAP70 SWI5 SWSAP1 SWT1 SYAP1 SYCE2 SYCE3 SYCP2 SYCP2L SYDE1 SYF2 SYMPK SYN1 SYNC SYNCRIP SYNE1 SYNE2
SYNE4 SYNGAP1 SYNGR2 SYNGR4 SYNJ1 SYNJ2 SYNJ2BP SYNJ2BP-COX16 SYNM SYNPO SYNPO2 SYNRG SYP SYPL1 SYS1 SYS1-DBNDD2 SYT1 SYT11 SYT14 SYT5 SYT7 SYTL2 SYVN1 SZRD1 SZT2
TAB1 TAB2 TAB3 TACC3 TACO1 TADA1 TADA2A TADA2B TADA3 TAF1 TAF10 TAF11 TAF12 TAF13 TAF15 TAF1A TAF1B TAF1C TAF1D TAF2 TAF3 TAF4 TAF4B TAF5 TAF5L
TAF6 TAF6L TAF7 TAF8 TAF9 TAFAZZIN TAGLN2 TAGLN3 TALDO1 TAMM41 TANC1 TANGO2 TANGO6 TAOK1 TAOK2 TAOK3 TAPBPL TAPT1 TARBP1 TARBP2 TARDBP TARS1 TARS2 TARS3 TAS1R1
TASOR TASOR2 TASP1 TATDN1 TATDN2 TATDN3 TAX1BP1 TAX1BP3 TBC1D10A TBC1D10B TBC1D12 TBC1D13 TBC1D14 TBC1D15 TBC1D16 TBC1D17 TBC1D19 TBC1D2 TBC1D20 TBC1D22A TBC1D22B TBC1D23 TBC1D24 TBC1D25 TBC1D2B
TBC1D31 TBC1D32 TBC1D4 TBC1D5 TBC1D8 TBC1D9 TBC1D9B TBCA TBCB TBCC TBCCD1 TBCD TBCE TBCEL TBCK TBK1 TBKBP1 TBL1X TBL1XR1 TBL2 TBL3 TBP TBPL1 TBR1 TBX18
TBX2 TBX20 TBX3 TBX6 TBXAS1 TCAF1 TCAF2 TCAIM TCEA1 TCEAL1 TCEANC TCEANC2 TCERG1 TCF12 TCF25 TCF3 TCF7L1 TCF7L2 TCHP TCN2 TCOF1 TCP1 TCP11L1 TCP11L2 TCTA
TCTN1 TCTN2 TCTN3 TDG TDP1 TDP2 TDRD3 TDRD7 TDRKH TEAD1 TEAD2 TEAD4 TEC TECPR1 TECPR2 TECR TEDC1 TEDC2 TEF TEFM TEKT4P2 TELO2 TEN1 TEN1-CDK3 TENM4
TENT2 TENT4A TENT4B TENT5A TENT5B TENT5C TEP1 TEPSIN TERC TERF1 TERF2 TERF2IP TERT TESK1 TESK2 TESMIN TET1 TET2 TEX10 TEX14 TEX2 TEX22 TEX261 TEX264 TEX30
TEX9 TFAM TFAP4 TFB1M TFB2M TFCP2 TFDP1 TFDP2 TFE3 TFEB TFG TFIP11 TFPT TFRC TGDS TGFB1 TGFB3 TGFBI TGFBR1 TGFBR2 TGIF2 TGIF2-RAB5IF TGM2 TGOLN2 TGS1
THADA THAP1 THAP10 THAP11 THAP12 THAP2 THAP4 THAP5 THAP6 THAP7 THAP7-AS1 THAP8 THAP9 THBS1 THBS2 THBS3 THEM4 THEM6 THG1L THNSL1 THOC1 THOC2 THOC3 THOC5 THOC6
THOC7 THOP1 THRAP3 THSD1 THSD1P1 THUMPD1 THUMPD2 THUMPD3 THY1 THYN1 TIA1 TIAL1 TIAM1 TICAM1 TICRR TIFA TIGAR TIGD1 TIGD2 TIGD3 TIGD4 TIGD5 TIGD6 TIMCC TIMELESS
TIMM10 TIMM10B TIMM13 TIMM17A TIMM17B TIMM21 TIMM22 TIMM23 TIMM29 TIMM44 TIMM50 TIMM8A TIMM8B TIMM9 TIMMDC1 TIMP1 TIMP2 TINF2 TIPARP TIPARP-AS1 TIPE1 TIPIN TIPRL TIRAP TJAP1
TJP1 TJP2 TK1 TK2 TKFC TKT TLCD1 TLCD2 TLCD3A TLCD3B TLCD4-RWDD3 TLCD5 TLE1 TLE3 TLE4 TLE6 TLK2 TLL2 TLN1 TLNRD1 TLR5 TLX2 TLX3 TM2D1 TM2D2
TM2D3 TM4SF1 TM7SF2 TM7SF3 TM9SF1 TM9SF2 TM9SF3 TM9SF4 TMA16 TMA7 TMBIM4 TMBIM6 TMC4 TMC7 TMCC1 TMCC2 TMCO1 TMCO4 TMCO6 TMED1 TMED10 TMED2 TMED3 TMED4 TMED5
TMED7 TMED7-TICAM2 TMED8 TMED9 TMEFF1 TMEFF2 TMEM101 TMEM102 TMEM105 TMEM106B TMEM106C TMEM107 TMEM109 TMEM11 TMEM115 TMEM116 TMEM117 TMEM119 TMEM120A TMEM120B TMEM121 TMEM123 TMEM126A TMEM126B TMEM127
TMEM128 TMEM129 TMEM131 TMEM131L TMEM132A TMEM134 TMEM135 TMEM138 TMEM141 TMEM143 TMEM147 TMEM14A TMEM14B TMEM14C TMEM150A TMEM158 TMEM160 TMEM161A TMEM161B TMEM165 TMEM167A TMEM167B TMEM168 TMEM169 TMEM17
TMEM170A TMEM175 TMEM177 TMEM179B TMEM18 TMEM181 TMEM183A TMEM183BP TMEM184A TMEM184C TMEM185B TMEM186 TMEM187 TMEM191A TMEM192 TMEM198 TMEM198B TMEM200B TMEM201 TMEM203 TMEM205 TMEM208 TMEM209 TMEM214 TMEM216
TMEM217 TMEM219 TMEM222 TMEM223 TMEM230 TMEM231 TMEM234 TMEM237 TMEM238 TMEM239 TMEM242 TMEM243 TMEM244 TMEM245 TMEM248 TMEM25 TMEM250 TMEM256 TMEM256-PLSCR3 TMEM258 TMEM259 TMEM260 TMEM263 TMEM267 TMEM268
TMEM33 TMEM35B TMEM38A TMEM38B TMEM39A TMEM39B TMEM41A TMEM41B TMEM42 TMEM43 TMEM44 TMEM45A TMEM50A TMEM50B TMEM51 TMEM51-AS1 TMEM53 TMEM59 TMEM60 TMEM62 TMEM63A TMEM63B TMEM64 TMEM65 TMEM67
TMEM68 TMEM69 TMEM70 TMEM79 TMEM80 TMEM86A TMEM87A TMEM87B TMEM9 TMEM91 TMEM92 TMEM94 TMEM95 TMEM97 TMEM9B TMF1 TMOD2 TMOD3 TMPO TMPPE TMPRSS9 TMSB10 TMSB4X TMT1A TMT1B
TMTC2 TMTC3 TMTC4 TMUB1 TMUB2 TMX1 TMX2 TMX2-CTNND1 TMX3 TMX4 TNC TNFAIP1 TNFAIP3 TNFAIP8 TNFRSF10A TNFRSF10A-DT TNFRSF10B TNFRSF1A TNFRSF21 TNFRSF6B TNFSF9 TNIK TNIP2 TNK2 TNKS
TNKS2 TNNC1 TNPO1 TNPO2 TNPO3 TNRC18 TNRC6A TNRC6B TNS1 TNS2 TNS3 TOB1 TOB2 TOE1 TOGARAM1 TOLLIP TOM1 TOM1L1 TOM1L2 TOMM20 TOMM20L TOMM22 TOMM34 TOMM40 TOMM40L
TOMM5 TOMM6 TOMM7 TOMM70 TONSL TOP1 TOP1MT TOP2A TOP2B TOP3A TOP3B TOP6BL TOPBP1 TOPORS TOR1A TOR1AIP1 TOR1AIP2 TOR1B TOR2A TOR3A TOX TOX4 TP53 TP53BP1 TP53BP2
TP53I13 TP53I3 TP53INP1 TP53INP2 TP53RK TP53TG1 TP53TG3 TP53TG3B TP53TG3C TPBG TPCN1 TPCN2 TPD52L2 TPGS1 TPGS2 TPH2 TPI1 TPI1P2 TPK1 TPM1 TPM2 TPMT TPP1 TPP2 TPPP3
TPR TPRA1 TPRG1L TPRKB TPRN TPST1 TPST2 TPT1 TPTEP1 TPX2 TRA2A TRA2B TRABD2A TRADD TRAF2 TRAF3 TRAF3IP2-AS1 TRAF4 TRAF6 TRAF7 TRAFD1 TRAIP TRAK2 TRAM1 TRAM1L1
TRAM2 TRAP1 TRAPPC1 TRAPPC10 TRAPPC11 TRAPPC12 TRAPPC13 TRAPPC14 TRAPPC2 TRAPPC2B TRAPPC2L TRAPPC3 TRAPPC4 TRAPPC5 TRAPPC6A TRAPPC6B TRAPPC8 TRAPPC9 TRDMT1 TRERF1 TREX1 TRIAP1 TRIB1 TRIB2 TRIB3
TRIM11 TRIM13 TRIM14 TRIM16 TRIM16L TRIM2 TRIM23 TRIM24 TRIM25 TRIM28 TRIM3 TRIM33 TRIM35 TRIM37 TRIM4 TRIM41 TRIM44 TRIM45 TRIM46 TRIM47 TRIM5 TRIM52 TRIM55 TRIM59 TRIM62
TRIM65 TRIM68 TRIM7 TRIM8 TRIM9 TRIO TRIOBP TRIP10 TRIP11 TRIP12 TRIP13 TRIP4 TRIQK TRIR TRIT1 TRMO TRMT1 TRMT10A TRMT10C TRMT11 TRMT112 TRMT13 TRMT1L TRMT2A TRMT2B
TRMT44 TRMT5 TRMT6 TRMT61A TRMT61B TRMU TRNAU1AP TRNT1 TROAP TRPC1 TRPC4AP TRPM4 TRPM7 TRPS1 TRPT1 TRRAP TRUB1 TRUB2 TSACC TSC1 TSC2 TSC22D1 TSC22D2 TSC22D4 TSEN15
TSEN2 TSEN34 TSEN54 TSFM TSG101 TSGA10 TSHZ1 TSKU TSLIG1 TSLIG2 TSLIG3A TSLIG3B TSLIG3C TSN TSNARE1 TSNAX TSNAX-DISC1 TSNAXIP1 TSPAN14 TSPAN17 TSPAN19 TSPAN3 TSPAN31 TSPAN4 TSPAN5
TSPAN9 TSPEAR-AS2 TSPYL1 TSPYL2 TSPYL3 TSPYL4 TSPYL5 TSR1 TSR2 TSR3 TSSC4 TSSK6 TST TSTD1 TSTD2 TTBK2 TTC1 TTC12 TTC13 TTC14 TTC16 TTC17 TTC19 TTC21A TTC21B
TTC23 TTC23L TTC27 TTC28-AS1 TTC3 TTC31 TTC32 TTC33 TTC38 TTC39B TTC39C TTC4 TTC41P TTC5 TTC7A TTC8 TTC9C TTF1 TTF2 TTI1 TTI2 TTK TTLL11 TTLL3 TTLL4
TTLL5 TTLL7 TTLL9 TTPAL TTYH2 TTYH3 TUBA1A TUBA1B TUBA1C TUBB2A TUBB2B TUBB3 TUBB4B TUBB6 TUBD1 TUBE1 TUBG1 TUBG2 TUBGCP2 TUBGCP3 TUBGCP4 TUBGCP5 TUBGCP6 TUFM TUFT1
TUG1 TULP2 TULP3 TUSC1 TUSC2 TUSC3 TUT1 TUT4 TUT7 TVP23B TVP23C TVP23C-CDRT4 TWF1 TWF2 TWIST1 TWIST2 TWNK TWSG1 TXLNA TXLNG TXN TXN2 TXNDC11 TXNDC12 TXNDC15
TXNDC16 TXNDC17 TXNDC5 TXNDC9 TXNIP TXNL1 TXNL4A TXNL4B TXNRD2 TXNRD3 TYK2 TYMS TYMSOS TYRO3 TYSND1 TYW1 TYW1B TYW2 TYW3 TYW5 U2AF1 U2AF1L4 U2AF2 U2SURP UACA
UAP1 UAP1L1 UBA1 UBA2 UBA3 UBA52 UBA6 UBAC1 UBAC2 UBAC2-AS1 UBALD1 UBALD2 UBAP1 UBAP2 UBAP2L UBASH3B UBB UBC UBE2A UBE2B UBE2C UBE2D1 UBE2D2 UBE2D3 UBE2D4
UBE2E1 UBE2E2 UBE2F UBE2F-SCLY UBE2G1 UBE2G2 UBE2H UBE2I UBE2J1 UBE2J2 UBE2K UBE2L3 UBE2L6 UBE2M UBE2N UBE2O UBE2Q1 UBE2Q2 UBE2Q2P1 UBE2Q2P2 UBE2R2 UBE2S UBE2T UBE2V1 UBE2V2
UBE2W UBE2Z UBE3A UBE3B UBE3C UBE3D UBE4A UBE4B UBFD1 UBIAD1 UBL3 UBL5 UBL7 UBLCP1 UBN1 UBN2 UBOX5 UBP1 UBQLN1 UBQLN2 UBQLN4 UBR1 UBR2 UBR3 UBR4
UBR5 UBR7 UBTD1 UBTD2 UBTF UBXN1 UBXN2A UBXN2B UBXN4 UBXN6 UBXN7 UBXN8 UCHL1 UCHL3 UCHL5 UCK1 UCK2 UCKL1 UCN UCN2 UCP2 UEVLD UFC1 UFD1 UFL1
UFM1 UFSP1 UFSP2 UGCG UGDH UGGT1 UGGT2 UGP2 UHMK1 UHRF1 UHRF2 UIMC1 ULBP2 ULBP3 ULK1 ULK2 ULK3 ULK4 UMPS UNC119 UNC119B UNC13A UNC13B UNC13D UNC45A
UNC50 UNC5B UNC5C UNC79 UNC80 UNC93B1 UNG UNK UNKL UPF1 UPF2 UPF3A UPF3B UPK2 UPP1 UPRT UQCC1 UQCC2 UQCC3 UQCC5 UQCC6 UQCR10 UQCR11 UQCRB UQCRC1
UQCRC2 UQCRFS1 UQCRH UQCRQ URB1 URB1-DT URB2 URGCP URGCP-MRPS24 URM1 UROD UROS USB1 USE1 USF1 USF2 USF3 USO1 USP1 USP10 USP11 USP12 USP13 USP14 USP15
USP16 USP19 USP2 USP20 USP21 USP22 USP24 USP28 USP3 USP30 USP31 USP32 USP33 USP34 USP35 USP36 USP37 USP38 USP39 USP4 USP40 USP42 USP45 USP47 USP48
USP49 USP5 USP51 USP53 USP6NL USP7 USP8 USP9X USPL1 UTP11 UTP14A UTP15 UTP18 UTP20 UTP23 UTP25 UTP3 UTP4 UTP6 UTS2B UVRAG UVSSA UXS1 UXT VAC14
VAMP1 VAMP2 VAMP3 VAMP4 VANGL1 VANGL2 VAPA VAPB VASH1 VASN VASP VAT1 VAV2 VAX2 VCAN VCF1 VCF2 VCL VCP VCPIP1 VCPKMT VDAC1 VDAC2 VDAC3 VEGFA
VEGFB VEGFC VEZF1 VEZT VGF VGLL4 VHL VILL VIM VIPAS39 VIRMA VKORC1 VKORC1L1 VLDLR VMA12 VMA22 VMAC VMP1 VOPP1 VPS11 VPS13A VPS13B VPS13C VPS13D VPS16
VPS18 VPS25 VPS26A VPS26B VPS26C VPS28 VPS29 VPS33A VPS33B VPS35 VPS35L VPS36 VPS37A VPS37B VPS37C VPS37D VPS39 VPS41 VPS45 VPS4A VPS4B VPS50 VPS53 VPS54 VPS72
VPS8 VPS9D1 VRK1 VRK3 VSIG10 VSIR VSNL1 VTA1 VTI1A VTI1B VTN VTRNA1-1 VTRNA1-2 VTRNA1-3 VWA5A VWA8 VWC2L VWCE WAC WAPL WARS1 WARS2 WASF1 WASF2 WASH2P
WASH3P WASH5P WASH7P WASHC1 WASHC2A WASHC2C WASHC3 WASHC4 WASHC5 WASL WBP1 WBP11 WBP1L WBP2 WBP4 WDCP WDFY1 WDFY2 WDFY3 WDFY3-AS2 WDHD1 WDPCP WDR1 WDR11 WDR12
WDR13 WDR18 WDR19 WDR20 WDR24 WDR25 WDR26 WDR27 WDR3 WDR31 WDR33 WDR35 WDR36 WDR37 WDR38 WDR4 WDR41 WDR43 WDR44 WDR45 WDR45B WDR47 WDR48 WDR5 WDR53
WDR54 WDR55 WDR59 WDR5B WDR6 WDR62 WDR7 WDR70 WDR73 WDR74 WDR75 WDR76 WDR77 WDR81 WDR82 WDR83 WDR83OS WDR87 WDR89 WDR90 WDR91 WDR93 WDSUB1 WDTC1 WEE1
WFDC3 WFS1 WHAMM WIPF1 WIPF2 WIPI1 WIPI2 WLS WNK1 WNK4 WNT11 WNT2B WNT5A WNT7B WRAP53 WRAP73 WRN WRNIP1 WSB1 WTAP WTIP WWC1 WWC2 WWC2-AS2 WWOX
WWP2 WWTR1-AS1 XAB2 XBP1 XIAP XIST XKR5 XKR6 XKR7 XKR9 XPA XPC XPNPEP1 XPNPEP3 XPO1 XPO4 XPO5 XPO6 XPO7 XPOT XPR1 XRCC1 XRCC2 XRCC3 XRCC4
XRCC5 XRN1 XRN2 XRRA1 XTBD1 XXYLT1 XYLB XYLT1 XYLT2 YAE1 YAF2 YAP1 YARS1 YARS2 YBEY YBX1 YBX2 YDJC YEATS2 YEATS4 YIF1A YIF1B YIPF1 YIPF2 YIPF3
YIPF4 YIPF5 YIPF6 YJU2 YJU2B YKT6 YLPM1 YME1L1 YOD1 YPEL1 YPEL2 YPEL3 YPEL4 YPEL5 YRDC YTHDC1 YTHDC2 YTHDF1 YTHDF2 YTHDF3 YWHAB YWHAE YWHAG YWHAH YWHAH-AS1
YWHAQ YWHAZ YY1 YY1AP1 ZACN ZBBX ZBED11 ZBED3 ZBED4 ZBED5 ZBED6 ZBED8 ZBED8L ZBTB1 ZBTB10 ZBTB11 ZBTB14 ZBTB17 ZBTB18 ZBTB2 ZBTB20 ZBTB21 ZBTB24 ZBTB25 ZBTB26
ZBTB3 ZBTB33 ZBTB34 ZBTB35 ZBTB37 ZBTB39 ZBTB4 ZBTB40 ZBTB41 ZBTB42 ZBTB43 ZBTB45 ZBTB47 ZBTB48 ZBTB49 ZBTB5 ZBTB6 ZBTB7A ZBTB7B ZBTB8A ZBTB8B ZC2HC1A ZC2HC1C ZC3H10 ZC3H11A
ZC3H12A ZC3H12C ZC3H13 ZC3H14 ZC3H15 ZC3H18 ZC3H3 ZC3H4 ZC3H6 ZC3H7A ZC3H7B ZC3H8 ZC3HAV1 ZC3HAV1L ZC3HC1 ZCCHC10 ZCCHC14 ZCCHC17 ZCCHC2 ZCCHC24 ZCCHC3 ZCCHC4 ZCCHC7 ZCCHC8 ZCCHC9
ZCRB1 ZCWPW1 ZDHHC1 ZDHHC12 ZDHHC13 ZDHHC14 ZDHHC16 ZDHHC17 ZDHHC18 ZDHHC2 ZDHHC21 ZDHHC23 ZDHHC24 ZDHHC3 ZDHHC4 ZDHHC5 ZDHHC6 ZDHHC7 ZDHHC8 ZDHHC8BP ZEB1 ZEB1-AS1 ZEB2 ZEB2-AS1 ZER1
ZFAND1 ZFAND2A ZFAND2B ZFAND3 ZFAND4 ZFAND5 ZFAND6 ZFAS1 ZFAT ZFC3H1 ZFHX3 ZFHX4 ZFP1 ZFP14 ZFP3 ZFP30 ZFP36 ZFP36L1 ZFP36L2 ZFP37 ZFP41 ZFP62 ZFP64 ZFP69 ZFP69B
ZFP82 ZFP91 ZFP91-CNTF ZFPL1 ZFPM1 ZFR ZFTA ZFTRAF1 ZFX ZFYVE1 ZFYVE16 ZFYVE19 ZFYVE21 ZFYVE26 ZFYVE27 ZFYVE28 ZFYVE9 ZGPAT ZGRF1 ZHX1 ZHX1-C8orf76 ZIK1 ZKSCAN1 ZKSCAN2 ZKSCAN3
ZKSCAN4 ZKSCAN5 ZKSCAN7 ZKSCAN8 ZMAT2 ZMAT3 ZMAT5 ZMIZ1 ZMIZ2 ZMPSTE24 ZMYM1 ZMYM2 ZMYM3 ZMYM4 ZMYM5 ZMYM6 ZMYND11 ZMYND12 ZMYND19 ZMYND8 ZNF10 ZNF100 ZNF101 ZNF106 ZNF107
ZNF112 ZNF114 ZNF12 ZNF121 ZNF124 ZNF132 ZNF133 ZNF134 ZNF136 ZNF138 ZNF140 ZNF141 ZNF142 ZNF143 ZNF146 ZNF148 ZNF155 ZNF16 ZNF160 ZNF165 ZNF169 ZNF17 ZNF174 ZNF18 ZNF180
ZNF181 ZNF182 ZNF184 ZNF189 ZNF195 ZNF197 ZNF2 ZNF20 ZNF200 ZNF202 ZNF205 ZNF207 ZNF211 ZNF212 ZNF213 ZNF214 ZNF219 ZNF22 ZNF22-AS1 ZNF221 ZNF222 ZNF223 ZNF224 ZNF225 ZNF226
ZNF227 ZNF23 ZNF230 ZNF233 ZNF234 ZNF235 ZNF236 ZNF239 ZNF24 ZNF25 ZNF250 ZNF251 ZNF252P ZNF473CR ZNF875 ZNG1A ZNG1B ZNG1C ZNG1E ZNG1F ZNRD2

Gene set: SIN3A_SK-N-SH_hg19_2
